Organism: Homo sapiens
Source: MSigDB 2026.2.Hs, GO biological process

Members (9):
CAMP DEFB124 IL6 INAVA IRAK3 IRF5 NOD2 RELA TREM2

Set: GOBP_RESPONSE_TO_PEPTIDOGLYCAN
response to peptidoglycan
Exact source: GO:0032494
